MAGEL2-related Prader-Willi-like syndrome ORPHA:398069
Homo sapiens, Enrichr library Orphanet Augmented 2021

Set type: genes associated with a disease
Resource: http://www.orphadata.org/

Genes (101):
ADCYAP1R1, ADGRA1, ASTN1, ASXL3, BRINP1, BTBD17, CACNG7, CADM3, CCDC184, CCKBR, CDO1, CENPVL1, CLIP3, CNTFR, COL11A1, CRMP1, CSRNP3, CTNND2, DCAF12L2, DOK5, EFNB3, FAT3, FBLL1, FBXL7, GABRA5,
GAL3ST3, GALNT17, GAP43, GDAP1L1, GRID2, HAPLN4, IGDCC4, IGLON5, KCNIP1, KIF1A, LINGO1, LRCH2, LRFN5, LRRC4B, LRRTM1, MAGED4, MAGED4B, MAGEL2, MAP6, MEGF10, NACAD, NAP1L3, NCAN, NDN, NEFM,
NKAIN4, NLGN4X, NTM, NUDT10, OPCML, PABPC5, PCDH19, PCDH8, PCDHA2, PCDHA3, PCDHB15, PCDHB5, PHF21B, PLP1, PLPPR5, PNMA8A, PTN, PTPN5, PTPRD, PURG, RND2, RUNX1T1, SALL1, SALL2, SEMA5B,
SHISA6, SLC22A17, SMIM10L2B, SPSB4, ST8SIA2, STMN2, SULT4A1, SYNDIG1, TAFA5, TCEAL2, TCEAL5, TCEAL7, THY1, TMEFF1, TMEM151B, TMEM179, TMEM200C, TMEM35A, TMEM59L, TRO, TSPAN11, TUBB2B, UNC5D, VAT1L, ZNF423,
ZSCAN1
